Organism: Homo sapiens
Source: Probes & Drugs

Targets (6):
- ALDH1A1 (aldehyde dehydrogenase 1 family member A1): biochemical pActivity 4.6
- FTL (ferritin light chain): biochemical pActivity 4.55
- KMT2A (lysine methyltransferase 2A): biochemical pActivity 4.7
- LMNA (lamin A/C): biochemical pActivity 4.95
- MEN1 (menin 1): biochemical pActivity 4.7
- RORC (RAR related orphan receptor C): biochemical pActivity 4.62

Compound: PD061335
